Organism: Rattus norvegicus
Source: Gene Ontology annotations
Aspect: biological process
Evidence codes: ISO sequence orthology

Genes annotated directly (1):
- Skor2 (SKI family transcriptional corepressor 2): acts upstream of or within, ISO

Further genes annotated to more specific terms (7):
- Cend1 (cell cycle exit and neuronal differentiation 1)
- Egf (epidermal growth factor)
- Fgf2 (fibroblast growth factor 2)
- Gpr37l1 (G protein-coupled receptor 37-like 1)
- Igf1 (insulin-like growth factor 1)
- Shh (sonic hedgehog signaling molecule)
- Slc6a4 (solute carrier family 6 member 4)

GO term: regulation of cerebellar granule cell precursor proliferation
The process that modulates the frequency, rate or extent of granule cell precursor proliferation.
Identifier: GO:0021936
Parent terms: is a regulation of neural precursor cell proliferation
Regulates: regulates cerebellar granule cell precursor proliferation
Child terms with annotated genes: positive regulation of cerebellar granule cell precursor proliferation (5); negative regulation of cerebellar granule cell precursor proliferation (2)
